Disease: Ullrich congenital muscular dystrophy 1A
Species: Homo sapiens
Database: Rat Genome Database disease ontology annotations
Description: An Ullrich congenital muscular dystrophy characterized by generalized muscle weakness and striking hypermobility of distal joints in conjunction with variable contractures of more proximal joints and normal intelligence that has material basis in homozygous, compound heterozygous, or heterozygous mutation in the COL6A1 gene on chromosome 21q22.
Identifier: DOID:0060946
Synonyms: UCMD1A
Parent terms: is a Ullrich congenital muscular dystrophy
Evidence codes: IAGP association of genotype and phenotype; ISS sequence or structural similarity

Genes annotated directly (3):
- COL6A1 (collagen type VI alpha 1 chain): IAGP from ClinVar; IAGP from OMIM; IAGP from ClinVar PMID:15689448; 5 more
- COL6A2 (collagen type VI alpha 2 chain): IAGP from ClinVar; IAGP from ClinVar PMID:11381124; IAGP from ClinVar PMID:15689448; 7 more
- COL6A3 (collagen type VI alpha 3 chain): IAGP from ClinVar; IAGP from ClinVar PMID:11992252; IAGP from ClinVar PMID:15689448; 6 more
